developmental and epileptic encephalopathy 35
Caenorhabditis elegans, Alliance of Genome Resources disease annotations

A developmental and epileptic encephalopathy characterized by seizure onset in the first months of life, absence of normal development and absence of myelination of early neurological structures that has material basis in homozygous or compound heterozygous mutation in the ITPA gene on chromosome 20p13.

Identifier: DOID:0080458
Synonyms: DEE35; early infantile epileptic encephalopathy 35; EIEE35; ITPA-related encephalopathy
Parent terms: is a early infantile epileptic encephalopathy; is a autosomal recessive disease; is a developmental and epileptic encephalopathy
Evidence codes: IEA electronic annotation

Associated genes (1):
- hap-1 (Inosine triphosphate pyrophosphatase): implicated via orthology, IEA based on ITPA (Hsa)
